Relations of Homo sapiens EPS15L1 in MSigDB transcription factor motif sets, through Pathway Commons

EPS15L1 has its expression controlled by LEF1; SP1.